Organism: Homo sapiens
Source: DisGeNET, all sources
Class: Finding

Score 0.1 to 0.3 (16):
- CAPN1 (calpain 1)
- DAB1 (DAB adaptor protein 1)
- GRM1 (glutamate metabotropic receptor 1)
- KCNC3 (potassium voltage-gated channel subfamily C member 3)
- PDGFB (platelet derived growth factor subunit B)
- PDGFRB (platelet derived growth factor receptor beta)
- POLG (DNA polymerase gamma, catalytic subunit)
- PPP2R2B (protein phosphatase 2 regulatory subunit Bbeta)
- SLC20A2 (solute carrier family 20 member 2)
- SPG7 (SPG7 matrix AAA peptidase subunit, paraplegin)
- XPA (XPA, DNA damage recognition and repair factor)
- WASHC5 (WASH complex subunit 5)
- SYNE1 (spectrin repeat containing nuclear envelope protein 1)
- RRM2B (ribonucleotide reductase regulatory TP53 inducible subunit M2B)
- GBA2 (glucosylceramidase beta 2)
- RNASEH1 (ribonuclease H1)

Disease: Limb dysmetria
UMLS: C1854489
